# monocyte chemotaxis

Organism: Bos taurus
Source: Gene Ontology annotations
Aspect: biological process
Evidence codes: IEA electronic annotation; ISS sequence or structural similarity

The movement of a monocyte in response to an external stimulus.

Genes annotated directly (2):
- CCL3 (chemokine (C-C motif) ligand 3): involved in, ISS
- ANXA1 (annexin A1): involved in, IEA; ISS

Genes annotated directly: involved in, IEA (7):
CCL2, CCL26, CXCL17, FLT1, MSMP, PTPRO, TNFSF11

Identifier: GO:0002548
Parent terms: is a leukocyte chemotaxis; is a mononuclear cell migration; is a myeloid leukocyte migration
